Organism: Homo sapiens
Source: Harmonizome dataset TargetScan Predicted Conserved microRNA Targets
Set type: microRNA
Association: target gene-microRNA associations predicted using conserved miRNA seed sequences
Measurement: association by computational motif search

Genes (377):
SRSF11, SHROOM1, SLC2A10, RHOT1, CCSER2, CSMD2, EIF5B, GOLGA1, MBNL1, GMFB, SNX27, IPO8, COL6A6, ELOC, IGF1R, EIF1B, BMPER, GID8, ANKRD50, KIF5C, DCLK1, GPM6B, FOXP1, SRSF4, EEF2K,
FAM168B, ESRP1, ZFHX2, RAP2C, HCCS, NLGN1, AGFG1, PTPN11, SYNRG, BTG1, SLC1A1, SRSF10, WDR20, G3BP2, MTHFD2, GALC, RPGRIP1L, C17orf75, FIGN, AFF3, SINHCAF, BLTP2, VIM, ASB8, TET1,
KIAA0232, ZFAND3, IQSEC2, WDFY1, NRIP1, COG5, GALNT7, TDG, TAB2, GLS2, MPC1L, ZFHX4, SERTAD2, NFIB, SCAF8, YWHAG, EHD3, DCLRE1B, CDC14B, TRIM39, DNAAF9, LDB3, ADARB2, OPRK1, GPR85,
PSTPIP2, KDM4A, NFAT5, ATP1B2, CXCR1, E2F7, KHDC4, SPAST, CEP85L, JARID2, RPL22, LCOR, DDX5, XK, SLC12A8, ALS2, KANSL1, AP3M1, GEMIN5, DPYSL2, ST13, SYNCRIP, RIT1, GTF2H1, RAB6A,
ARF3, SORBS1, DENND6A, MN1, TMEM109, SLC30A4, ZSWIM6, HMGA2, PAX3, OSBPL8, COL4A5, VPS26B, CLCN5, RASAL2, RNMT, SLC6A17, CAMTA1, ABCC1, PGRMC1, G6PC1, AHNAK, ELL, RBMS3, WAPL, PKP2,
RALGAPB, PEA15, VAT1L, FIGNL2, MTCP1, HNRNPUL1, PRR14L, TMX4, TENM1, SH3BP4, SCN2A, HSPA9, MDGA1, MEIS1, ANLN, TNPO1, EPB41, AEBP2, PLEKHM1, MKLN1, GPR155, CLU, NAB2, LETMD1, ANK1,
TFDP2, AR, SCRN1, RIC8B, LRRTM3, FBXW11, MAP9, UHMK1, NDN, PSIP1, ATP8A2, MARCKS, ZC3HAV1, SGTB, MACF1, SHE, USP15, DNAJA1, LMO7, RBFOX1, PPIA, ATP9A, GPM6A, USP27X, TENT4A,
SEPTIN11, EPB41L5, WASF3, EHMT1, FNBP1, SSH1, ADAR, SPRED2, SH3BGRL2, TMEM68, VGLL4, COPS2, CDH6, TMEM178A, SPATS2, PDCD6IP, CHMP7, SPOPL, NF1, BMPR2, USH1G, DKK1, GUCY2D, FOXG1, PKP1,
UBE2W, ASXL3, CILK1, USP9X, UNC5C, RABL3, PANK3, NUP62CL, IMPDH1, CSNK1G1, DOCK3, CORO1C, PTP4A1, USF3, DNAJC3, RREB1, CCNYL1, YME1L1, CALD1, SLC6A6, RAB14, SEMA3A, MGAT4A, MIER3, YTHDC1,
TM9SF3, CHSY1, SHISA5, ACTR1A, SHISA9, BCL11A, PLXNA2, DNAJC5, CHST11, RAD23B, STRIP1, KCMF1, ATP1B1, PICALM, HACD3, YWHAB, TTC28, SYVN1, RBSN, SIN3A, CLCF1, EIF4E3, HNF1B, GATC, SENP7,
LTK, CTDSPL, YY1, RTF1, BTRC, KPNA4, PPM1D, FHL1, MAML1, PPM1F, CIT, DCC, CTNND1, BCL2L11, NIPBL, ZFAND5, ZIC1, DOCK4, RC3H1, RASGRF1, TTBK1, RILPL1, PPP1CB, MARCHF1, TCF12,
WIPF3, ZNF687, CENPBD1P, FAM219B, ABCG8, KLHL18, METTL8, NAA15, ACIN1, SASH1, LRRC4, RUNX1T1, CAMK2D, PHF13, PARVA, CADPS2, RTL10, RSBN1, ZBTB38, SLC30A7, CDS2, PARD3B, SCN9A, CX3CL1, SLC15A2,
DRD2, SORT1, USP7, IDE, DACH1, WDR82, TNRC6B, SIK1, PDE7A, RAB11A, ZBTB46, ATAD2B, ARHGEF9, FOXM1, STX1A, TSC1, ATXN1, SETD5, ARID1A, RANBP2, PRKCA, ARFGEF2, RORA, RAB11FIP5, TAOK1,
PHF21A, SLC23A2, USP38, NPAS3, CHM, GREM2, ANKH, C11orf87, ATXN7, RAB3IP, WDTC1, ELAVL2, DLGAP2, ENAH, SLC4A4, PCARE, QKI, CAPN6, RAB5B, WNK3, TARDBP, ARHGAP5, MBNL3, LIN54, ARID2,
BCL11B, UBL3, SEPSECS, ATXN1L, SH3PXD2A, SMAD2, PTPN14, CCM2L, CREBZF, KLF12, SOCS7, KMT2D, VWA1, PURB, TRPS1, PALM2AKAP2, RUNX1, CBX5, VPS53, TBC1D30, BACH2, AAK1, PRRC2B, EIF4EBP2, SH3PXD2B,
NFASC, SLC7A6

Gene set: hsa-miR-509-3-5p
Link: http://www.targetscan.org/cgi-bin/targetscan/vert_70/targetscan.cgi?mirg=hsa-miR-509-3-5p
